Organism: Escherichia coli K-12
Source: Gene Ontology annotations
Aspect: molecular function
Evidence codes: IDA direct assay

Genes annotated directly (5):
- rpsJ (30S ribosomal subunit protein S10): enables, IDA PMID:19111659
- cspA (cold shock protein CspA): enables, IDA PMID:10884409
- suhB (Nus factor SuhB): enables, IDA PMID:31020314
- cspC (transcription antiterminator and regulator of mRNA stability CspC): enables, IDA PMID:10884409
- cspE (transcription antiterminator and regulator of RNA stability CspE): enables, IDA PMID:10884409

Complexes and other annotated entities (1):
- lambdaN-dependent processive transcription antitermination complex: enables, IDA PMID:28452979

GO term: transcription antitermination factor activity, RNA binding
Binds to RNA, typically within the nascent RNA transcript, to promote readthrough of a transcription termination site and thus extending the length of the RNA transcript produced. Examples of antitermination factors which bind the nascent RNA include the lambda N protein and the HIV-1 tat protein.
Identifier: GO:0001072
Synonyms: RNA binding transcription antitermination factor activity
Parent terms: is a transcription regulator activity
